# NADH dehydrogenase (ubiquinone) activity (GO:0008137)

Organism: Homo sapiens
Source: miEAA, GO Annotations indirect mature

microRNAs (439):
hsa-let-7a-2-3p, hsa-let-7a-5p, hsa-let-7b-5p, hsa-let-7c-3p, hsa-let-7c-5p, hsa-let-7e-5p, hsa-let-7f-5p, hsa-let-7g-3p, hsa-miR-1-3p, hsa-miR-100-5p, hsa-miR-10a-5p, hsa-miR-10b-5p, hsa-miR-1180-3p, hsa-miR-1224-3p, hsa-miR-1224-5p, hsa-miR-1225-3p, hsa-miR-1226-3p, hsa-miR-1233-3p, hsa-miR-1247-3p, hsa-miR-1252-3p, hsa-miR-1255b-2-3p, hsa-miR-1257, hsa-miR-125a-5p, hsa-miR-125b-2-3p, hsa-miR-125b-5p,
hsa-miR-1262, hsa-miR-1264, hsa-miR-1273h-5p, hsa-miR-1277-5p, hsa-miR-1279, hsa-miR-128-3p, hsa-miR-129-5p, hsa-miR-1291, hsa-miR-1295a, hsa-miR-1296-5p, hsa-miR-1301-5p, hsa-miR-1303, hsa-miR-130a-5p, hsa-miR-130b-5p, hsa-miR-132-3p, hsa-miR-140-5p, hsa-miR-145-5p, hsa-miR-146b-3p, hsa-miR-147a, hsa-miR-147b-3p, hsa-miR-148b-3p, hsa-miR-149-3p, hsa-miR-149-5p, hsa-miR-150-5p, hsa-miR-15a-3p,
hsa-miR-16-5p, hsa-miR-17-3p, hsa-miR-17-5p, hsa-miR-181a-5p, hsa-miR-1825, hsa-miR-1827, hsa-miR-183-3p, hsa-miR-186-5p, hsa-miR-187-3p, hsa-miR-188-3p, hsa-miR-18a-3p, hsa-miR-1910-3p, hsa-miR-1913, hsa-miR-193b-3p, hsa-miR-193b-5p, hsa-miR-194-3p, hsa-miR-196a-5p, hsa-miR-196b-5p, hsa-miR-197-3p, hsa-miR-197-5p, hsa-miR-1976, hsa-miR-199a-5p, hsa-miR-199b-5p, hsa-miR-19b-3p, hsa-miR-203b-5p,
hsa-miR-205-5p, hsa-miR-206, hsa-miR-210-3p, hsa-miR-2113, hsa-miR-2114-5p, hsa-miR-214-5p, hsa-miR-218-1-3p, hsa-miR-218-5p, hsa-miR-219b-3p, hsa-miR-221-3p, hsa-miR-222-5p, hsa-miR-23a-3p, hsa-miR-23b-3p, hsa-miR-23c, hsa-miR-24-3p, hsa-miR-2467-3p, hsa-miR-26b-5p, hsa-miR-27b-3p, hsa-miR-296-3p, hsa-miR-29a-5p, hsa-miR-302c-5p, hsa-miR-302f, hsa-miR-3064-5p, hsa-miR-30a-5p, hsa-miR-30b-3p,
hsa-miR-30b-5p, hsa-miR-30c-1-3p, hsa-miR-30c-2-3p, hsa-miR-30c-5p, hsa-miR-30d-5p, hsa-miR-30e-5p, hsa-miR-3116, hsa-miR-3120-3p, hsa-miR-3122, hsa-miR-3126-5p, hsa-miR-3130-3p, hsa-miR-3132, hsa-miR-3143, hsa-miR-3149, hsa-miR-3152-5p, hsa-miR-3155a, hsa-miR-3155b, hsa-miR-3168, hsa-miR-3170, hsa-miR-3173-3p, hsa-miR-3173-5p, hsa-miR-3174, hsa-miR-3175, hsa-miR-3177-5p, hsa-miR-3180-5p,
hsa-miR-3183, hsa-miR-3184-3p, hsa-miR-3194-3p, hsa-miR-320a-3p, hsa-miR-320b, hsa-miR-320c, hsa-miR-324-3p, hsa-miR-324-5p, hsa-miR-328-3p, hsa-miR-329-3p, hsa-miR-342-5p, hsa-miR-3529-5p, hsa-miR-3606-3p, hsa-miR-3606-5p, hsa-miR-3611, hsa-miR-3612, hsa-miR-362-3p, hsa-miR-3652, hsa-miR-3663-5p, hsa-miR-3671, hsa-miR-3682-5p, hsa-miR-3688-3p, hsa-miR-3688-5p, hsa-miR-3689a-3p, hsa-miR-3689b-3p,
hsa-miR-3689c, hsa-miR-3714, hsa-miR-371a-5p, hsa-miR-371b-5p, hsa-miR-372-5p, hsa-miR-373-5p, hsa-miR-376a-3p, hsa-miR-376b-3p, hsa-miR-377-3p, hsa-miR-378a-5p, hsa-miR-379-5p, hsa-miR-382-3p, hsa-miR-383-3p, hsa-miR-3909, hsa-miR-3913-5p, hsa-miR-3914, hsa-miR-3915, hsa-miR-3922-5p, hsa-miR-3928-3p, hsa-miR-3929, hsa-miR-3936, hsa-miR-3937, hsa-miR-3941, hsa-miR-3974, hsa-miR-3976,
hsa-miR-411-5p, hsa-miR-423-5p, hsa-miR-425-3p, hsa-miR-4251, hsa-miR-4252, hsa-miR-4272, hsa-miR-4273, hsa-miR-4279, hsa-miR-4284, hsa-miR-4293, hsa-miR-4303, hsa-miR-4314, hsa-miR-4323, hsa-miR-4329, hsa-miR-4330, hsa-miR-4428, hsa-miR-4430, hsa-miR-4432, hsa-miR-4433a-3p, hsa-miR-4433a-5p, hsa-miR-4451, hsa-miR-4460, hsa-miR-4468, hsa-miR-4478, hsa-miR-4484,
hsa-miR-4502, hsa-miR-450a-1-3p, hsa-miR-4510, hsa-miR-451b, hsa-miR-4524a-3p, hsa-miR-4524b-3p, hsa-miR-4528, hsa-miR-4536-5p, hsa-miR-455-3p, hsa-miR-4642, hsa-miR-4649-3p, hsa-miR-4650-3p, hsa-miR-4659a-5p, hsa-miR-4659b-5p, hsa-miR-4667-5p, hsa-miR-4670-3p, hsa-miR-4677-5p, hsa-miR-4691-5p, hsa-miR-4695-5p, hsa-miR-4696, hsa-miR-4699-3p, hsa-miR-4700-5p, hsa-miR-4701-3p, hsa-miR-4705, hsa-miR-4716-3p,
hsa-miR-4717-5p, hsa-miR-4722-5p, hsa-miR-4723-3p, hsa-miR-4723-5p, hsa-miR-4727-5p, hsa-miR-4728-5p, hsa-miR-4731-3p, hsa-miR-4733-3p, hsa-miR-4735-5p, hsa-miR-4751, hsa-miR-4753-5p, hsa-miR-4755-3p, hsa-miR-4762-3p, hsa-miR-4768-3p, hsa-miR-4775, hsa-miR-4776-3p, hsa-miR-4777-5p, hsa-miR-4779, hsa-miR-4789-5p, hsa-miR-4790-3p, hsa-miR-4793-3p, hsa-miR-4799-5p, hsa-miR-4801, hsa-miR-483-5p, hsa-miR-484,
hsa-miR-485-5p, hsa-miR-488-5p, hsa-miR-493-5p, hsa-miR-495-3p, hsa-miR-5001-3p, hsa-miR-5004-5p, hsa-miR-5011-5p, hsa-miR-504-5p, hsa-miR-505-5p, hsa-miR-508-5p, hsa-miR-5093, hsa-miR-513a-3p, hsa-miR-513c-3p, hsa-miR-518d-5p, hsa-miR-518e-5p, hsa-miR-518f-5p, hsa-miR-5195-3p, hsa-miR-519a-5p, hsa-miR-519b-5p, hsa-miR-519c-5p, hsa-miR-520c-5p, hsa-miR-520f-5p, hsa-miR-522-5p, hsa-miR-523-5p, hsa-miR-526a-5p,
hsa-miR-543, hsa-miR-545-5p, hsa-miR-548ag, hsa-miR-548ai, hsa-miR-548an, hsa-miR-548ao-5p, hsa-miR-548as-3p, hsa-miR-548ax, hsa-miR-548ba, hsa-miR-552-5p, hsa-miR-5579-5p, hsa-miR-5580-3p, hsa-miR-5583-3p, hsa-miR-5588-3p, hsa-miR-5590-5p, hsa-miR-562, hsa-miR-568, hsa-miR-5688, hsa-miR-5690, hsa-miR-5691, hsa-miR-5693, hsa-miR-5698, hsa-miR-570-5p, hsa-miR-5701, hsa-miR-5704,
hsa-miR-571, hsa-miR-574-5p, hsa-miR-577, hsa-miR-589-5p, hsa-miR-590-3p, hsa-miR-591, hsa-miR-602, hsa-miR-603, hsa-miR-607, hsa-miR-6074, hsa-miR-6080, hsa-miR-6089, hsa-miR-6127, hsa-miR-6128, hsa-miR-6129, hsa-miR-613, hsa-miR-6130, hsa-miR-6131, hsa-miR-6133, hsa-miR-615-3p, hsa-miR-616-5p, hsa-miR-633, hsa-miR-634, hsa-miR-637, hsa-miR-642a-3p,
hsa-miR-642b-3p, hsa-miR-650, hsa-miR-6501-3p, hsa-miR-6502-5p, hsa-miR-6504-5p, hsa-miR-6508-5p, hsa-miR-6511a-5p, hsa-miR-6512-3p, hsa-miR-6512-5p, hsa-miR-6513-5p, hsa-miR-6514-3p, hsa-miR-652-3p, hsa-miR-656-5p, hsa-miR-659-3p, hsa-miR-661, hsa-miR-662, hsa-miR-665, hsa-miR-671-5p, hsa-miR-6718-5p, hsa-miR-6720-5p, hsa-miR-6722-5p, hsa-miR-6729-3p, hsa-miR-6734-5p, hsa-miR-6736-5p, hsa-miR-6738-3p,
hsa-miR-6739-3p, hsa-miR-6742-3p, hsa-miR-6746-5p, hsa-miR-6755-5p, hsa-miR-6760-5p, hsa-miR-6761-5p, hsa-miR-6768-3p, hsa-miR-6769b-3p, hsa-miR-6771-5p, hsa-miR-6775-3p, hsa-miR-6776-5p, hsa-miR-6778-3p, hsa-miR-6779-5p, hsa-miR-6780a-3p, hsa-miR-6780a-5p, hsa-miR-6785-5p, hsa-miR-6788-5p, hsa-miR-6790-3p, hsa-miR-6791-3p, hsa-miR-6792-3p, hsa-miR-6794-5p, hsa-miR-6799-3p, hsa-miR-6799-5p, hsa-miR-6800-3p, hsa-miR-6805-3p,
hsa-miR-6807-5p, hsa-miR-6808-5p, hsa-miR-6811-3p, hsa-miR-6817-3p, hsa-miR-6821-3p, hsa-miR-6825-5p, hsa-miR-6829-3p, hsa-miR-6832-5p, hsa-miR-6834-5p, hsa-miR-6836-3p, hsa-miR-6840-3p, hsa-miR-6843-3p, hsa-miR-6847-3p, hsa-miR-6848-3p, hsa-miR-6849-3p, hsa-miR-6851-3p, hsa-miR-6852-3p, hsa-miR-6855-5p, hsa-miR-6867-5p, hsa-miR-6870-3p, hsa-miR-6870-5p, hsa-miR-6872-3p, hsa-miR-6873-3p, hsa-miR-6873-5p, hsa-miR-6875-5p,
hsa-miR-6878-5p, hsa-miR-6883-5p, hsa-miR-6884-5p, hsa-miR-6890-5p, hsa-miR-6891-5p, hsa-miR-6893-5p, hsa-miR-7-5p, hsa-miR-7106-5p, hsa-miR-7110-3p, hsa-miR-7111-5p, hsa-miR-7151-3p, hsa-miR-7153-3p, hsa-miR-7155-5p, hsa-miR-7156-5p, hsa-miR-7160-5p, hsa-miR-744-5p, hsa-miR-760, hsa-miR-766-3p, hsa-miR-767-5p, hsa-miR-769-3p, hsa-miR-7703, hsa-miR-7976, hsa-miR-7977, hsa-miR-8064, hsa-miR-8065,
hsa-miR-8067, hsa-miR-8089, hsa-miR-8485, hsa-miR-874-3p, hsa-miR-877-3p, hsa-miR-877-5p, hsa-miR-887-5p, hsa-miR-890, hsa-miR-891a-3p, hsa-miR-921, hsa-miR-92a-3p, hsa-miR-940, hsa-miR-99a-5p, hsa-miR-99b-5p
